Organism: Saccharomyces cerevisiae
Source: YeastEnrichr library GO Molecular Function 2018
Set type: genes annotated to a Gene Ontology molecular function

Genes (18):
AIM25, CDC50, CSR1, DNF1, DNF2, DNF3, DRS2, LEM3, NEO1, PDR16, PDR17, RSB1, SEC14, SFH5, UPS1, UPS2, UPS3, YNR048W

Set: phospholipid transporter activity (GO:0005548)
